Organism: Homo sapiens
Source: GenCC gene-disease validity submissions

Genes (1):
- SIX1 (SIX homeobox 1): strong (autosomal dominant, PanelApp Australia) PMID:15141091 PMID:17637804; definitive (autosomal dominant, G2P) PMID:10777717

Disease: autosomal dominant nonsyndromic hearing loss 23
Identifier: MONDO:0011519
